X-linked spermatogenic failure 5
Homo sapiens, Alliance of Genome Resources disease annotations

A spermatogenic failure characterized by asthenoteratozoospermia with multiple morphologic abnormalities of the sperm flagella that has material basis in hemizygous mutation in the SSX1 gene on chromosome Xp11.23.

Identifier: DOID:0070596
Synonyms: SPGFX5; SSX1-related condition
Parent terms: is a X-linked monogenic disease; is a spermatogenic failure
Evidence codes: IAGP association of genotype and phenotype

Associated genes (1):
- SSX1 (SSX family member 1): implicated, IAGP
